# increased inguinal fat pad weight

Organism: Mus musculus
Source: Mouse Genome Informatics, Mammalian Phenotype annotations of single-gene genotypes

greater than average weight of the encapsulated adipose tissue found in the groin

Genes whose perturbation gives this phenotype (20):
- a (nonagouti): A<y>/A PMID:18172198
- Aida (axin interactor, dorsalization associated): Aida<tm1.1Scli>/Aida<tm1.1Scli> PMID:29617643
- Akr1b7 (aldo-keto reductase family 1, member B7): Akr1b7<tm1.1Anm>/Akr1b7<tm1.1Anm> PMID:22851578
- C1ql4 (complement component 1, q subcomponent-like 4): C1ql4<tm1Lex>/C1ql4<tm1Lex> PMID:35579659
- Cdkn1a (cyclin dependent kinase inhibitor 1A): Cdkn1a<tm1Tyj>/Cdkn1a<tm1Tyj> PMID:15469964
- Cdkn1b (cyclin dependent kinase inhibitor 1B): Cdkn1b<tm1Ako>/Cdkn1b<tm1Ako> PMID:15469964
- Ehd2 (EH-domain containing 2): Ehd2<tm1.1Cbm>/Ehd2<tm1.1Cbm>
- Esr1 (estrogen receptor 1 (alpha)): Esr1<tm1Ksk>/Esr1<tm1Ksk> PMID:11070086
- Gdf15 (growth differentiation factor 15): Gdf15<tm1Breit>/Gdf15<tm1Breit> PMID:23468844
- Il1r1 (interleukin 1 receptor, type I): Il1r1<tm1Imx>/Il1r1<tm1Imx> PMID:16644674
- Lep (leptin): Lep<ob>/Lep<ob> PMID:25144618; Lep<m1Yst>/Lep<m1Yst> PMID:21151569
- Nos3 (nitric oxide synthase 3, endothelial cell): Nos3<tm2.1Plh>/Nos3<tm2.1Plh> PMID:23291238
- Npffr2 (neuropeptide FF receptor 2): Npffr2<tm1.1Hhzg>/Npffr2<tm1.1Hhzg> PMID:30413707
- Npy6r (neuropeptide Y receptor Y6): Npy6r<tm1Hhzg>/Npy6r<tm1Hhzg> PMID:24411939
- Pnpla2 (patatin-like phospholipase domain containing 2): Pnpla2<tm1Rze>/Pnpla2<tm1Rze> PMID:16675698
- Pomc (pro-opiomelanocortin-alpha): Pomc<tm1Low>/Pomc<tm1Low> PMID:12697680
- Selenom (selenoprotein M): Selenom<tm1(KOMP)Vlcg>/Selenom<tm1(KOMP)Vlcg> PMID:23880772
- Serpina3c (serine (or cysteine) peptidase inhibitor, clade A, member 3C): Serpina3c<em1Smoc>/Serpina3c<em1Smoc> PMID:35436587
- Slc30a5 (solute carrier family 30 (zinc transporter), member 5): Slc30a5<tm1Ynak>/Slc30a5<tm1Ynak> PMID:12095919
- Wrn (Werner syndrome RecQ like helicase): Wrn<tm1Led>/Wrn<tm1Led> PMID:16330174

Identifier: MP:0009292
Synonyms: increased inguinal fat depot weight
Parent terms: is a abnormal inguinal fat pad morphology
